pyrimidine-containing compound biosynthetic process (GO:0072528)
Saccharomyces cerevisiae, YeastEnrichr library GO Biological Process 2018

Set type: genes annotated to a Gene Ontology biological process

Genes (11):
CDD1 FCY1 FUR1 THI80 URA10 URA4 URA5 URA7 URA8 URH1 URK1
